pcdh10
Homo sapiens, Harmonizome dataset GeneRIF Biological Term Annotations

protocadherin 10. This gene belongs to the protocadherin gene family, a subfamily of the cadherin superfamily. This family member contains 6 extracellular cadherin domains, a transmembrane domain and a cytoplasmic tail differing from those of the classical cadherins. The encoded protein is a cadherin-related neuronal receptor thought to function in the establishment of specific cell-cell connections in the brain. This gene plays a role in inhibiting cancer cell motility and cell migration. Alternative splicing results in multiple transcript variants encoding different isoforms. [provided by RefSeq, Jan 2015] (NCBI Entrez Gene Database, 57575)

Set type: biological term
Association: gene-biological term associations from literature-supported statements describing functions of genes
Measurement: association by literature curation

Genes (3):
SPARC, UCHL1, PCDH10
